# DNA endonuclease activity

Organism: Nakaseomyces glabratus CBS 138
Source: Gene Ontology annotations
Aspect: molecular function
Evidence codes: IEA electronic annotation

Catalysis of the cleavage of ester linkages within deoxyribonucleic acid by creating internal breaks.

Genes annotated directly (1):
- CAGL0J09526g: enables, IEA

Further genes annotated to more specific terms (4):
- CAGL0F00979g
- CAGL0K06941g
- CAGL0I02222g
- NUC1 (ribonuclease)

Identifier: GO:0004520
Synonyms: endodeoxyribonuclease activity
Parent terms: is a endonuclease activity; is a DNA nuclease activity
Child terms with annotated genes: single-stranded DNA endonuclease activity (3); DNA-(apurinic or apyrimidinic site) endonuclease activity (1); DNA endonuclease activity, producing 3'-phosphomonoesters (1); double-stranded DNA endonuclease activity (1)
